CUL4B
Homo sapiens, miEAA, NPInter mature

microRNAs (53):
- hsa-miR-27b-3p
- hsa-miR-16-1-3p
- hsa-miR-10a-3p
- hsa-miR-425-3p
- hsa-miR-103a-2-5p
- hsa-miR-587
- hsa-miR-885-3p
- hsa-miR-153-3p
- hsa-miR-224-3p
- hsa-miR-424-5p
- hsa-miR-200a-3p
- hsa-miR-3122
- hsa-miR-4311
- hsa-miR-2054
- hsa-miR-1302
- hsa-miR-1289
- hsa-miR-138-2-3p
- hsa-miR-1248
- hsa-miR-579-3p
- hsa-miR-4294
- hsa-miR-4304
- hsa-miR-548m
- hsa-miR-196b-3p
- hsa-miR-448
- hsa-miR-101-3p
- hsa-miR-196a-3p
- hsa-miR-183-3p
- hsa-miR-6807-3p
- hsa-miR-2116-3p
- hsa-miR-217-5p
- hsa-miR-3198
- hsa-miR-195-3p
- hsa-miR-877-3p
- hsa-miR-664a-3p
- hsa-miR-503-3p
- hsa-miR-15b-5p
- hsa-miR-302a-3p
- hsa-miR-4251
- hsa-miR-4253
- hsa-miR-181a-2-3p
- hsa-miR-1279
- hsa-miR-3065-3p
- hsa-miR-141-3p
- hsa-miR-421
- hsa-miR-132-3p
- hsa-miR-4298
- hsa-miR-892b
- hsa-miR-543
- hsa-miR-2276-3p
- hsa-miR-4309
- hsa-miR-497-3p
- hsa-miR-105-3p
- hsa-miR-22-3p
